eukaryotic translation initiation factor 2 complex
Rattus norvegicus, Gene Ontology annotations

Complex of three heterogeneous polypeptide chains, that form a ternary complex with initiator methionyl-tRNA and GTP. This ternary complex binds to free 40S subunit, which subsequently binds the 5' end of mRNA.

Identifier: GO:0005850
Synonyms: eIF-2; eIF2
Parent terms: is a protein-containing complex; part of cytoplasm
Aspect: cellular component
Evidence codes: IBA biological aspect of ancestor; IDA direct assay; IEA electronic annotation; ISO sequence orthology; ISS sequence or structural similarity

Genes annotated directly (6):
- Eif2s3y (eukaryotic translation initiation factor 2, subunit 3, structural gene Y-linked): part of, ISS; IBA
- Eif2s2 (eukaryotic translation initiation factor 2 subunit beta): part of, ISO
- Eif2s1 (eukaryotic translation initiation factor 2 subunit alpha): part of, IDA PMID:2450747; IBA; IEA; ISO
- Eif2b1 (eukaryotic translation initiation factor 2B subunit alpha): part of, IDA PMID:3818593
- Eif2a (eukaryotic translation initiation factor 2A): part of, IEA; ISO
- Eif2s3 (eukaryotic translation initiation factor 2 subunit gamma): part of, ISS; IBA; ISO; ISS PMID:31836389
